M7.7
Caenorhabditis elegans, WormEnrichr library GO Biological Process 2018

Set type: genes annotated to a Gene Ontology biological process

Genes (22):
- B0207.7 (Protein kinase domain-containing protein)
- C03C10.2 (Putative casein kinase I C03C10.2)
- C44C10.7 (Protein kinase domain-containing protein)
- C56C10.6 (Protein kinase domain-containing protein)
- C56G2.5 (Protein kinase domain-containing protein)
- cdk-4 (Cyclin-dependent kinase 4 homolog)
- egl-4 (cGMP-dependent protein kinase;cGMP-dependent protein kinase egl-4)
- F22F1.2 (non-specific serine/threonine protein kinase)
- F41G3.5 (non-specific serine/threonine protein kinase)
- ikke-1 (Inhibitor of nuclear factor kappa-B kinase epsilon subunit homolog 1)
- K08H2.5 (Protein kinase domain-containing protein)
- K09E4.1 (Protein kinase domain-containing protein)
- K11C4.1 (non-specific serine/threonine protein kinase)
- kin-19 (Casein kinase I isoform alpha)
- kin-20 (Casein kinase I isoform delta)
- M05D6.1 (Protein kinase domain-containing protein)
- mpk-1 (Mitogen-activated protein kinase mpk-1)
- pkc-1 (Protein kinase C;Protein kinase C-like 1B)
- spe-6 (Serine/threonine-protein kinase spe-6)
- tag-191 (Protein kinase domain-containing protein)
- ttbk-8.1 (non-specific serine/threonine protein kinase)
- ttbk-8.2 (non-specific serine/threonine protein kinase)
